# Colon - Transverse Female 50-59

Organism: Homo sapiens
Source: Enrichr library GTEx Tissues V8 2023
Set type: genes expressed above or below average in a tissue or tissue sample
Resource: https://gtexportal.org/home/

Up-regulated or higher (100):
- ANKS4B (ankyrin repeat and sterile alpha motif domain containing 4B)
- AOC1 (amine oxidase copper containing 1)
- ATOH1 (atonal bHLH transcription factor 1)
- B4GALNT2 (beta-1,4-N-acetyl-galactosaminyltransferase 2 (SID blood group))
- BCL2L15 (BCL2 like 15)
- BEST2 (bestrophin 2)
- BEST4 (bestrophin 4)
- CA1 (carbonic anhydrase 1)
- CA7 (carbonic anhydrase 7)
- CALML4 (calmodulin like 4)
- CAPN5 (calpain 5)
- CASP6 (caspase 6)
- CCL15 (C-C motif chemokine ligand 15)
- CDH17 (cadherin 17)
- CDX1 (caudal type homeobox 1)
- CDX2 (caudal type homeobox 2)
- CEACAM5 (CEA cell adhesion molecule 5)
- CEACAM7 (CEA cell adhesion molecule 7)
- CES3 (carboxylesterase 3)
- CLDN3 (claudin 3)
- CLDN7 (claudin 7)
- CLRN3 (clarin 3)
- COXFA4L3 (cytochrome c oxidase associated subunit FA4L3)
- DHRS11 (dehydrogenase/reductase 11)
- DQX1 (DEAQ-box RNA dependent ATPase 1)
- EFNA2 (ephrin A2)
- ENTPD8 (ectonucleoside triphosphate diphosphohydrolase 8)
- EPCAM (epithelial cell adhesion molecule)
- EPS8L3 (EPS8 signaling adaptor L3)
- ERN2 (endoplasmic reticulum to nucleus signaling 2)
- ETHE1 (ETHE1 persulfide dioxygenase)
- FABP1 (fatty acid binding protein 1)
- FCGBP (Fc gamma binding protein)
- FXYD3 (FXYD domain containing ion transport regulator 3)
- GAL3ST2 (galactose-3-O-sulfotransferase 2)
- GCNT3 (glucosaminyl (N-acetyl) transferase 3, mucin type)
- GPA33 (glycoprotein A33)
- GPR35 (G protein-coupled receptor 35)
- GUCY2C (guanylate cyclase 2C)
- HEPACAM2 (HEPACAM family member 2)
- HHLA2 (HHLA2 member of B7 family)
- HOXB5 (homeobox B5)
- HOXB9 (homeobox B9)
- HSD11B2 (hydroxysteroid 11-beta dehydrogenase 2)
- HTR3E (5-hydroxytryptamine receptor 3E)
- IHH (Indian hedgehog signaling molecule)
- ISX (intestine specific homeobox)
- KRT12 (keratin 12)
- KRT20 (keratin 20)
- KRT8 (keratin 8)
- LEFTY1 (left-right determination factor 1)
- LGALS4 (galectin 4)
- LRRC19 (leucine rich repeat containing 19)
- LRRC31 (leucine rich repeat containing 31)
- LYPD8 (LY6/PLAUR domain containing 8)
- MISP (mitotic spindle positioning)
- MOGAT3 (monoacylglycerol O-acyltransferase 3)
- MS4A12 (membrane spanning 4-domains A12)
- MTMR11 (myotubularin related protein 11)
- MUC12 (mucin 12, cell surface associated)
- MUC2 (mucin 2, oligomeric mucus/gel-forming)
- NOX1 (NADPH oxidase 1)
- NXPE1 (neurexophilin and PC-esterase domain family member 1)
- NXPE2 (neurexophilin and PC-esterase domain family member 2)
- NXPE4 (neurexophilin and PC-esterase domain family member 4)
- OMP (olfactory marker protein)
- OTOP2 (otopetrin 2)
- PHGR1 (proline, histidine and glycine rich 1)
- PIGR (polymeric immunoglobulin receptor)
- PIGZ (phosphatidylinositol glycan anchor biosynthesis class Z (Gwada blood group))
- PLA2G10 (phospholipase A2 group X)
- PLS1 (plastin 1)
- PPP1R14D (protein phosphatase 1 regulatory inhibitor subunit 14D)
- PRR15 (proline rich 15)
- REP15 (RAB15 effector protein)
- RXFP4 (relaxin family peptide/INSL5 receptor 4)
- SACK1E (scaffolding CK1 anchoring protein E)
- SATB2 (SATB homeobox 2)
- SELENBP1 (selenium binding protein 1)
- SLC26A2 (solute carrier family 26 member 2)
- SLC26A3 (solute carrier family 26 member 3)
- SLC44A4 (solute carrier family 44 member 4)
- SLC9A2 (solute carrier family 9 member A2)
- SMIM22 (small integral membrane protein 22)
- ST6GALNAC1 (ST6 N-acetylgalactosaminide alpha-2,6-sialyltransferase 1)
- TJP3 (tight junction protein 3)
- TMEM236 (transmembrane protein 236)
- TMEM54 (transmembrane protein 54)
- TPSG1 (tryptase gamma 1)
- TRABD2A (TraB domain containing 2A)
- TRIM31 (tripartite motif containing 31)
- TRPM6 (transient receptor potential cation channel subfamily M member 6)
- TSPAN1 (tetraspanin 1)
- TSPAN8 (tetraspanin 8)
- UGT1A10 (UDP glucuronosyltransferase family 1 member A10)
- UGT1A8 (UDP glucuronosyltransferase family 1 member A8)
- UGT2B17 (UDP glucuronosyltransferase family 2 member B17)
- URAD (ureidoimidazoline (2-oxo-4-hydroxy-4-carboxy-5-) decarboxylase)
- VIL1 (villin 1)
- ZG16 (zymogen granule protein 16)
